Organism: Mus musculus (genes given as human orthologs)
Source: Harmonizome dataset MPO Gene-Phenotype Associations
Set type: phenotype
Association: gene-phenotype associations from phenotyping studies of knockout mice
Measurement: association by various assays depending on phenotype

Genes (7):
SRY, GNRHR, TIPARP, MCM8, SGPL1, PABPC1L, CSF1

Gene set: abnormal secondary ovarian follicle number
abnormal numbers of the ovarian follicle in which the primary oocyte attains its full size and is surrounded by an extracellular glycoprotein layer (zona pellucida) that separates it from a peripheral layer of follicular cells permeated by one or more fluid-filled antra; the primary oocyte occupies the cumulus oophorus while the theca of the follicle develops into internal and external layers (Mammalian Phenotype Ontology, MP_0011127)
Link: http://www.informatics.jax.org/searches/Phat.cgi?id=MP:0011127
